Organism: Dictyostelium discoideum
Source: Gene Ontology annotations
Aspect: molecular function
Evidence codes: IBA biological aspect of ancestor

Genes annotated directly (1):
- DDB_G0286085 (hypothetical protein): enables, IBA

GO term: sulfate adenylyltransferase (ADP) activity
Catalysis of the reaction: ADP + H+ + sulfate = 5'-adenylyl sulfate + phosphate.
Identifier: GO:0004780
Synonyms: ADP:sulfate adenylyltransferase activity; sulphate adenylyltransferase (ADP) activity
Parent terms: is a sulfate adenylyltransferase activity
